Disease: Affective Disorders, Psychotic
Species: Homo sapiens
Database: DisGeNET, curated associations
UMLS: C0001723
Class: Mental or Behavioral Dysfunction

Associated genes (5):
- COMT (catechol-O-methyltransferase): score 0.35; PSYGENET; 5 papers
- SLC6A4 (solute carrier family 6 member 4): score 0.32; PSYGENET; 2 papers
- DAOA (D-amino acid oxidase activator): score 0.32; PSYGENET; 2 papers
- MTHFR (methylenetetrahydrofolate reductase): score 0.31; PSYGENET; 1 papers
- HP (haptoglobin): score 0.30; PSYGENET; 1 papers
